miR-543-3p
Mus musculus, TargetScan Mouse

Method: predicted from conserved seed matches in 3' UTRs; 8mer sites are usually the strongest, then 7mer-m8 and 7mer-A1

Predicted targets whose best site is 7mer-1a (133):
Abr, Acvr1c, Adcy1, Agfg1, Akap5, Amd1, Ankrd40, Anks1, Anxa7, Arhgap44, Arl4a, Asf1a, B3gnt5, Bend4, Bhlhe40, Btaf1, Cand1, Ccnt2, Ccny, Clmn, Clpx, Comtd1, Crispld1, Cul3, Cyp26b1,
Dars1, Ddx21, Dgat2, Dhx15, Dkk2, Dnmt3a, Efr3b, Elavl1, Erbb4, Ermard, Ermp1, Eya3, Fbxo21, Fgf13, Fgfr2, Flrt2, Gapvd1, Gdf6, Gm12689, Gm9887, Gnai1, Gnai3, Gpr183, Hcn1, Hmgn5,
Hnf4g, Hnrnpa2b1, Hnrnpu, Hoxa10, Hp1bp3, Hpse2, Hspa4l, Il13ra1, Il1rapl1, Ireb2, Itgb1, Kansl2, Kif26b, Klhdc10, Kpna4, Kremen1, Lca5, Lin52, Lnpep, Lpin2, Lrpprc, Lztfl1, Macroh2a1, Matr3, Metap2,
Mfsd2a, Mtx2, Mxi1, Nceh1, Nr2c2, Nr6a1, Nrn1, Nsun3, Numa1, Pak4, Parp1, Pcsk5, Pde4d, Phc3, Phf14, Phf20l1, Pik3ca, Poc5, Prorsd1, Psme3ip1, Ptch1, Ptp4a2, Rab21, Rab2b, Rai1,
Rap1a, Rap2b, Ric1, Rnf103, Rnf13, Rsrc2, Rufy2, Sbf2, Slc26a9, Slc5a3, Smc3, Snx25, Spock2, Stam, Surf2, Tcea1, Tcf20, Tead1, Tmem263, Tpd52, Trabd2b, Trim23, Ttll7, Ubb, Ube2w,
Ubxn8, Usp15, Ywhaq, Zbtb20, Zcchc7, Zfand3, Zfta, Zyg11b

Predicted targets whose best site is 7mer-m8 (312):
0610030E20Rik, Abcc3, Acsl1, Actl6a, Adam22, Adam9, Adcy6, Adgra2, Adgrb3, Als2, Anapc16, Ankrd13c, Ankrd50, Antxr2, Apba1, Appbp2, Arhgef2, Arid3b, Arih1, Arl5a, Arl5b, Arnt2, Asxl3, Atf2, Atl2,
Atp1b1, Atp1b2, Atp2b3, Atrn, Bach2, Baz2b, Bche, Bcl6, Birc6, Bltp3b, Braf, Brd1, C1galt1, C9, Cacna2d1, Camk2g, Cbx5, Ccar1, Ccdc191, Ccdc42, Ccn1, Cd38, Cd47, Cdc7, Cdh8,
Cdk14, Cds2, Celf2, Cemip, Cep41, Cep85l, Chn1, Chsy3, Cilk1, Clock, Col16a1, Cpd, Cpeb2, Cpeb4, Crebbp, Ctbp2, Cxadr, Cyb5b, Dach1, Dcc, Dnai4, Dnajb1, Dnajb14, Dnajb5, Dnajc18,
Dock10, Dock7, Dpp4, Drd1, Dync1li2, E2f7, Eef1a1, Elavl2, Elavl4, Elmo2, Elp4, En2, Entrep3, Epc2, Epm2aip1, Eps8, Erlin2, Etv3, Eya1, Eya4, Fam222a, Fam76a, Fbxl3, Fbxo33, Fer1l6,
Fhip1b, Fitm2, Foxb1, Fundc2, Fxyd2, Fzd7, Gabra1, Galnt13, Gfpt1, Gm4791, Gm7008, Gm9930, Gnao1, Gpbp1, Gramd4, Grem1, Grm1, Grm8, Gskip, Guf1, Hand2, Heca, Hephl1, Herpud1, Hgf,
Hic2, Hipk2, Hmgb2, Hs2st1, Inhba, Ino80d, Jazf1, Jdp2, Katnbl1, Kcna4, Kcnh7, Kcnq5, Kdm5a, Klf12, Klf3, Klhl26, Kmt2a, Kras, Leap2, Lif, Lmbrd1, Lmo1, Lmo3, Lrrc8d, Lrrn1,
Map1b, Mapk1, Mark2, Meis2, Mex3b, Mfap3l, Mga, Mideas, Minar1, Mlf1, Mllt6, Mtarc1, Mtch2, Mtcl1, Mtcl2, Mtf1, Mtf2, Myh10, Myo1h, Nab1, Nalf2, Nck2, Nell2, Neo1, Nipbl,
Nme1-nme2, Nme2, Nmnat1, Nmnat3, Nmt2, Npc1, Npcd, Nptn, Nptxr, Nudt5, Nwd2, Paip2b, Pak5, Pbx1, Pbx3, Pcf11, Pcgf5, Pdap1, Pde7a, Pdia3, Peak1, Per2, Pgap1, Phox2b, Pias3,
Pknox1, Plp1, Plxdc2, Plxnc1, Ppargc1a, Ppm1l, Ppp1cb, Ppp2r2c, Ppp2r3a, Ppp3ca, Ppp3r1, Ppp4r3b, Proser1, Prox1, Prrc2c, Prtg, Pspc1, Pten, Ptgs1, Ptpn3, Ptprd, Ptrh2, Purb, Pwwp2a, Rabgef1,
Rad21, Rad21l, Rassf2, Rassf8, Rbfox1, Rbm26, Rbm38, Rbms1, Rbmx, Rhoq, Rnf125, Rnf34, Ror2, Rorb, Rspo2, Scarf1, Schip1, Scn2b, Sdf2l1, Sel1l, Senp7, Septin11, Septin3, Sf3b1, Sh2d3c,
Shc3, Six2, Slain1, Slc16a12, Slc16a6, Slc31a1, Slitrk3, Slmap, Smad7, Smg7, Snn, Sntb1, Srpk2, Ss18l1, Syncrip, Synm, Taf9b, Tanc1, Tardbp, Tbc1d1, Tcerg1, Tcim, Tgif2, Tmem151b, Tnik,
Tnrc6b, Togaram1, Tox, Trim71, Trmt10a, Trrap, Tsc1, Ttbk1, Ttl, Twist1, Txlna, Txlnb, Ube2k, Ube3a, Ubr3, Unc5d, Unc80, Usp45, Vcan, Vcpip1, Vkorc1l1, Vsx1, Vwa8, Wasl, Wdfy2,
Wipf1, Wnk1, Ybx3, Ythdc1, Ythdf2, Zbtb21, Zdhhc3, Zfand5, Zfp281, Zfp644, Zfp697, Zic2

Predicted targets whose best site is 8mer (163):
Hspa12a, Gcnt2, Kcng3, Ube3d, Ccdc88c, Prkar2b, Fbxo8, Dip2c, Taf13, Plag1, Fign, Cdh2, Slc25a31, Psmc6, Sos1, Ctdspl, Trpa1, Pla2g4a, Zfhx4, Htr4, Atad1, Marchf6, Epc1, Ing1, Dlx1,
Pcdha10, Nanp, Lin7a, Gda, Rnf2, Rbm27, Fkbp4, Il1a, Zfp280d, Rassf10, Gpc6, Rraga, Nol4, Dnal1, Rcbtb2, Ahcy, Grm5, Phip, Cblb, Itgb8, Senp1, Eif4e3, Cntnap3, Reps2, Son,
Smad2, Bcl6b, Klhl5, Msi2, Klhl24, Ugt8a, Heg1, Maf, Gpcpd1, Bnc2, Eif4a2, Chtf8, Strbp, Scn4a, Btbd3, Klf6, Zfp704, Npm1, Eea1, Rab30, Calb1, Ube2m, Srsf2, Foxp1, H3f3a,
Yod1, Zbtb4, Tasp1, Gid4, Fads1, Pcmtd1, Cggbp1, Fam117a, Stt3b, Tnfsf11, Osbpl3, Klhl1, Nr1d2, Nfib, Rbsn, Cask, Gnaq, Arhgap32, Usp53, Pias1, Akap6, Grik2, Id4, Fzd4, Crebrf,
Capza2, Dmxl2, Cops2, Nudt21, Pon3, Bhlhe41, Onecut2, Senp2, Stx4a, Syne1, Styxl2, Ptprb, Gm5819, Eif3h, Rbm47, Chn2, Gabrb2, Unkl, Cnnm2, Zbtb35, Dgkb, Eeig1, Gjc1, Cacnb4, Lhx9,
Fam168a, Asb15, Ube2t, Kcns2, Fgf12, Pid1, Afg2a, Dcaf17, Cab39, Slitrk5, Tnpo1, Loxl4, Rasal2, Fmnl2, Hapstr1, Fhip1a, St6galnac3, Layn, Nhsl2, Ube2l3, Mapre1, Tlk2, Sirt1, Dcun1d1, Macir,
Metap1, Pcbp1, Psmb5, Zbtb43, Kcnj12, Mmp14, Sftpa1, Nr3c1, Bicd1, Fnip2, Fam199x, Fignl2, Fndc3b
